Set: Positive Regulation of Cardiac Muscle Tissue Growth (GO:0055023)
Species: Homo sapiens
Database: Enrichr library GO Biological Process 2026
Set type: genes annotated to a Gene Ontology biological process
Resource: http://www.geneontology.org/

Genes (18):
- NRG1 (neuregulin 1)
- TBX2 (T-box transcription factor 2)
- EDN1 (endothelin 1)
- FGFR2 (fibroblast growth factor receptor 2)
- TBX20 (T-box transcription factor 20)
- NOTCH1 (notch receptor 1)
- ZFPM2 (zinc finger protein, FOG family member 2)
- FGF2 (fibroblast growth factor 2)
- ERBB4 (erb-b2 receptor tyrosine kinase 4)
- GLI1 (GLI family zinc finger 1)
- BMPR1A (bone morphogenetic protein receptor type 1A)
- MEF2C (myocyte enhancer factor 2C)
- IGF1 (insulin like growth factor 1)
- RBPJ (recombination signal binding protein for immunoglobulin kappa J region)
- PIM1 (Pim-1 proto-oncogene, serine/threonine kinase)
- BMP10 (bone morphogenetic protein 10)
- TGFBR3 (transforming growth factor beta receptor 3)
- AKAP6 (A-kinase anchoring protein 6)
